# areflexia

Organism: Mus musculus
Source: Mouse Genome Informatics, Mammalian Phenotype annotations of single-gene genotypes

complete absence or loss of neurological reflexes

Genes whose perturbation gives this phenotype (1):
- Pcdh15 (protocadherin 15): Pcdh15<em1Zma>/Pcdh15<em1Zma> PMID:34751129

Identifier: MP:0031122
Synonyms: absence of reflexes; absent reflexes
Parent terms: is a abnormal reflex
